# regulation of melanosome organization

Organism: Homo sapiens
Source: Gene Ontology annotations
Aspect: biological process
Evidence codes: IEA electronic annotation; ISS sequence or structural similarity

Any process that modulates the frequency, rate or extent of melanosome organization.

Genes annotated directly (2):
- GPR143 (G protein-coupled receptor 143): involved in, IEA
- ZEB2 (zinc finger E-box binding homeobox 2): involved in, ISS PMID:24769727

Identifier: GO:1903056
Synonyms: regulation of melanosome organisation
Parent terms: is a regulation of organelle organization
Regulates: regulates melanosome organization
